GO term: piRNA processing
Species: Macaca mulatta
Database: Gene Ontology annotations
Description: A process leading to the generation of a functional piRNA. piRNAs (Piwi-associated RNAs) are a class of 24- to 30-nucleotide RNAs derived from repeat or complex DNA sequence elements and processed by a Dicer-independent mechanism.
Identifier: GO:0034587
Synonyms: piRNA biogenesis; PIWI-associated RNA biogenesis; PIWI-associated RNA processing
Parent terms: is a regulatory ncRNA processing
Child terms with annotated genes: secondary piRNA processing (2); primary piRNA processing (1)
Aspect: biological process
Evidence codes: IBA biological aspect of ancestor; IEA electronic annotation

Genes annotated directly (4):
- HENMT1 (HEN methyltransferase 1): involved in, IEA; IBA
- PNLDC1 (PARN like ribonuclease domain containing exonuclease 1): involved in, IEA
- TDRD9 (tudor domain containing 9): involved in, IEA
- TDRKH (tudor and KH domain containing): involved in, IEA; IBA

Genes annotated directly: involved in, IBA; IEA (5):
TDRD1, PIWIL2, FKBP6, MAEL, EXD1

Genes annotated directly: involved in, IBA (6):
- PIWIL1 (piwi like RNA-mediated gene silencing 1)
- PIWIL4 (piwi like RNA-mediated gene silencing 4)
- PIWIL3 (piwi like RNA-mediated gene silencing 3)
- TDRD6 (tudor domain containing 6)
- TDRD7 (tudor domain containing 7)
- PLD6 (phospholipase D family member 6)

Further genes annotated to more specific terms (1):
- GTSF1 (gametocyte specific factor 1)
